# positive regulation of mitotic cell cycle DNA replication

Organism: Rattus norvegicus
Source: Gene Ontology annotations
Aspect: biological process
Evidence codes: ISO sequence orthology

Any process that activates or increases the frequency, rate or extent of mitotic cell cycle DNA replication.

Genes annotated directly (1):
- Fgfr1 (Fibroblast growth factor receptor 1): acts upstream of or within, ISO

Identifier: GO:1903465
Synonyms: positive regulation of DNA replication involved in S phase involved in mitotic cell cycle; positive regulation of DNA replication involved in S-phase involved in mitotic cell cycle; positive regulation of mitotic nuclear cell cycle DNA replication; up regulation of DNA replication involved in S phase involved in mitotic cell cycle; up regulation of DNA replication involved in S-phase involved in mitotic cell cycle; up regulation of mitotic cell cycle DNA replication
Parent terms: is a positive regulation of nuclear cell cycle DNA replication; is a positive regulation of mitotic cell cycle; is a regulation of mitotic cell cycle DNA replication
Regulates: positively regulates mitotic DNA replication
